# Amelogenesis Imperfecta hypomaturation type

Organism: Homo sapiens
Source: DisGeNET, curated associations
Class: Congenital Abnormality

Associated genes (8):
- AMELX (amelogenin X-linked): score 0.30; ORPHANET; 1 papers
- GPR68 (G protein-coupled receptor 68): score 0.30; ORPHANET; 1 papers
- MMP20 (matrix metallopeptidase 20): score 0.30; ORPHANET; 1 papers
- KLK4 (kallikrein related peptidase 4): score 0.30; ORPHANET; 1 papers
- SLC24A4 (solute carrier family 24 member 4): score 0.30; ORPHANET; 1 papers
- ODAPH (odontogenesis associated phosphoprotein): score 0.30; ORPHANET; 1 papers
- WDR72 (WD repeat domain 72): score 0.30; ORPHANET; 1 papers
- AMTN (amelotin): score 0.30; GENOMICS_ENGLAND; 1 papers

UMLS: C0399372
